# ZNF772

Organism: Homo sapiens
Source: miEAA, miRTarBase mature

microRNAs (84):
hsa-miR-4728-3p, hsa-miR-32-5p, hsa-miR-3911, hsa-miR-1297, hsa-miR-520d-5p, hsa-miR-4452, hsa-miR-3691-5p, hsa-miR-5195-3p, hsa-miR-3925-3p, hsa-miR-145-5p, hsa-miR-518a-5p, hsa-miR-515-5p, hsa-miR-199b-5p, hsa-miR-4753-5p, hsa-miR-548x-5p, hsa-miR-199a-5p, hsa-miR-6764-3p, hsa-miR-137-3p, hsa-miR-4538, hsa-miR-6855-3p, hsa-miR-3944-5p, hsa-miR-363-3p, hsa-miR-4499, hsa-miR-5579-3p, hsa-miR-5582-3p,
hsa-miR-766-3p, hsa-miR-326, hsa-miR-524-5p, hsa-miR-26a-5p, hsa-miR-124-3p, hsa-miR-514a-3p, hsa-miR-4302, hsa-miR-222-3p, hsa-miR-3191-5p, hsa-miR-548o-3p, hsa-miR-5697, hsa-miR-4274, hsa-miR-3142, hsa-miR-455-5p, hsa-miR-4320, hsa-miR-548g-5p, hsa-miR-1322, hsa-miR-1245b-5p, hsa-miR-1257, hsa-miR-151a-3p, hsa-miR-1272, hsa-miR-548f-5p, hsa-miR-3180-5p, hsa-miR-629-3p, hsa-miR-19a-3p,
hsa-miR-330-5p, hsa-miR-514b-3p, hsa-miR-33a-3p, hsa-miR-548aj-5p, hsa-miR-4465, hsa-miR-6824-3p, hsa-miR-4463, hsa-miR-527, hsa-miR-7702, hsa-miR-3910, hsa-miR-7159-3p, hsa-miR-506-3p, hsa-miR-367-3p, hsa-miR-518c-5p, hsa-miR-548aw, hsa-miR-4704-5p, hsa-miR-3714, hsa-miR-1468-3p, hsa-miR-8056, hsa-miR-376c-5p, hsa-miR-26b-5p, hsa-miR-1323, hsa-miR-3117-5p, hsa-miR-4453, hsa-miR-143-5p,
hsa-miR-25-3p, hsa-miR-92a-3p, hsa-miR-4752, hsa-miR-376b-5p, hsa-miR-1825, hsa-miR-92b-3p, hsa-miR-4513, hsa-miR-519e-5p, hsa-miR-19b-3p
